Organism: Bos taurus
Source: Gene Ontology annotations
Aspect: biological process
Evidence codes: IEA electronic annotation

Genes annotated directly (1):
- POT1 (protection of telomeres 1): involved in, IEA

GO term: positive regulation of telomeric D-loop disassembly
Any process that activates or increases the frequency, rate or extent of telomeric D-loop disassembly.
Identifier: GO:1905840
Synonyms: up regulation of telomeric D-loop disassembly; up-regulation of telomeric D-loop disassembly; upregulation of telomeric D-loop disassembly
Parent terms: is a positive regulation of telomeric loop disassembly; is a regulation of telomeric D-loop disassembly
Regulates: positively regulates telomeric D-loop disassembly
